# X-linked lymphoproliferative syndrome 1

Organism: Danio rerio
Source: Alliance of Genome Resources disease annotations
Evidence codes: IEA electronic annotation

A lymphoproliferative syndrome characterized by severe immune dysregulation after viral infection that may manifest as severe or fatal mononucleosis, acquired hypogammaglobulinema, hemophagocytic lymphohistiocytosis, and/or malignant lymphoma and that has material basis in X-linked mutation in the SH2D1A gene on chromosome Xq25.

Associated genes (2):
- sh2d1aa (SH2 domain containing 1A duplicate a): implicated via orthology, IEA based on SH2D1A (Hsa), Sh2d1a (Mmu)
- sh2d1ab (SH2 domain containing 1A duplicate b): implicated via orthology, IEA based on SH2D1A (Hsa), Sh2d1a (Mmu)

Identifier: DOID:0060705
Synonyms: SH2D1A-RELATED CONDITION; X-LINKED LYMPHOPROLIFERATIVE DISEASE DUE TO SH2D1A DEFICIENCY; XLP1
Parent terms: is a lymphoproliferative syndrome; is a X-linked recessive disease
